# hsa-miR-141-3p

Organism: Homo sapiens
Source: ENCORI (starBase), predicted sites supported by Argonaute CLIP-seq

Targets (1983):
LAMTOR3, CELF1, SYNJ2, DNAJB14, TMX4, IGFBP1, TMOD3, SLC12A5, ZDHHC17, DENR, TFPI, PCSK1, TRIM4, RORA, EXOC8, PRKCA, BCLAF1, TXLNG, GRIPAP1, SLC35F2, LDHA, CABLES1, FOXO1, FBXL19, RAB5B,
LNPK, MINDY2, WDR82, EPAS1, VPS13B, APPBP2, CERT1, TAOK1, NELFCD, ARHGAP24, RND3, ZNF91, CTNND2, CHD7, PSMD11, FBXW2, MTPN, ALDH1A3, GABARAPL1, BRWD1, HNRNPH3, CDC42SE1, REST, INO80D, AP000295.1,
VCL, PEG3, PIP5K1A, EPDR1, PROX1, CMPK1, ATP1B3, PRAF2, RAB3D, TTC14, LMAN1, CLIC4, CACNA2D1, DERL2, ABCC5, FRMD6, LY75, TNPO1, PHYHIPL, NXPH1, SYT11, FBXW7, ZNFX1, ZNF398, DLG2,
PLAG1, PAQR3, FMNL2, ZNF317, BACH1, ELK3, CTNNB1, OCIAD1, UBL3, CEBPG, HOXA5, TET1, ZEB1, RPA2, TMTC2, FNBP1, GATM, SREK1IP1, FZD5, CADM1, GABRB3, ALG2, IPCEF1, GOLM1, KIAA0408,
ORC2, ASAP2, ASTN1, VLDLR, GNAQ, FRS2, ACSL1, CDKN3, RAVER2, TMEM123, PPP1R2, ATP6AP2, SMNDC1, SLC7A6, LUZP1, NUP43, MIER1, SUCLG2, KANK2, SPTSSA, SIX1, SH3KBP1, PAQR5, ADNP, HECTD1,
EDEM1, TXNRD1, SYPL1, IER3IP1, TMED10, PWWP2A, PRKDC, NF1, CCNE2, TMEFF1, MARCHF6, DNAJB9, SIN3A, RAP2A, EIF4EBP2, CTDNEP1, RAN, CTSZ, ADAM22, ZHX1, EPN1, PCDH9, ZNF805, MAGEH1, QSER1,
RFC5, RB1, MORC3, TSLIG3B, RAB5A, TF, LRRFIP1, STARD4, ARHGAP1, SGCB, ZDHHC7, KLF6, SCN1A, MAGI2, USP7, SEH1L, C17orf75, KIAA1958, MBTPS2, ACTG1, YTHDF2, RNF135, SOCS5, SRCAP, MVP,
WDR1, NUDCD1, DEPDC1B, DIP2B, ZWINT, DUSP18, AMOTL1, MSANTD3-TMEFF1, NPNT, TRIM11, ITCH, ACVR2A, HERPUD1, RNFT1, MKLN1, TMED5, USP22, ARPC2, GPCPD1, PERP, FOXJ3, SHC1, DSEL, PDHA1, LPCAT1,
MEGF10, ATOSA, DOLPP1, TMED7, WWC2, JMJD1C, ARHGEF11, NEXMIF, CFL2, MTURN, MLEC, APLP2, TBL1XR1, CDC42EP3, DDOST, RIMOC1, TLK1, NRIP1, SLC16A10, FOXP2, RSBN1, TBPL1, KBTBD6, PPFIBP1, FAM220A,
DUSP1, NR5A2, CYCS, PLAGL2, OAT, RAB5IF, POP5, MIGA1, CEP290, CGGBP1, PYCR2, PPP1R12A, WNT5A, CACNB2, KLF5, TRIM33, GPR107, CASP2, SP140L, DICER1, ZNF627, ETNK1, CDC50B, USP25, MPZL2,
NAP1L2, NEGR1, DYNLL2, SOS2, ZNF512B, CDC25A, GTF2E2, NKIRAS1, ADO, DTX3L, SAR1A, G3BP1, PPIL2, SIK1, PMAIP1, SOX5, SUB1, METTL9, LPGAT1, MAPK1, ZCCHC14, DTX4, CD55, SLC25A29, SERINC1,
PRSS23, ARF6, PAIP2, TNS3, CPEB3, ZNF644, SLC25A32, TNFRSF10B, ANKRD40, CYB5R5, NUDT12, RNF149, RAB10, DNAJC25-GNG10, STAU1, ZNF695, KIDINS220, TNRC6B, IGF2BP1, ACBD5, FBXL20, CRLF3, NADK2, ATPAF1, GSN,
CSNK1A1, PRKAB1, MNX1, TBC1D9B, BMPR2, DPY19L1, MAFG, API5, PYGB, ZNF562, CHD2, CNTN1, RCOR1, THBS1, TPBG, DCTN3, HMG20A, SRPK2, ATP13A3, METTL16, WSB2, MAN1A1, CDC42, RSKR, MTTP,
RAB8B, SELENOI, PLEKHF2, H2AZ1, POLDIP3, GALNT10, LY75-CD302, GIGYF1, CCSER2, EZH1, PITPNA, H2AZ2, HSPA4, MAP3K3, BMAL1, ERLIN2, SFXN1, MALT1, CXCL5, RAI1, CLOCK, AMFR, WWTR1, NEBL, PRKAA2,
INSIG2, NPTX1, ADAM9, ARL5A, CBLL1, TP53INP1, GPRASP1, HIPK2, LMLN, KATNBL1, GSPT2, RBMS1, NECTIN1, TRIM36, HNRNPR, MARK1, NOS1AP, ATP2A2, TTC33, GLCCI1, PPP2R2A, MAPK14, FAM107A, CYP1B1, CPSF2,
UBTD2, REV3L, FYRD1, LRATD2, C2orf42, NCBP2, ULK2, CDK13, TARDBP, TANC2, PI15, KEAP1, CMTM4, UGDH, GJA1, PPP3R1, GNAI1, SFT2D3, SRSF7, HEPACAM, WDR33, ZNF518B, GPD1L, WDR43, INTS2,
SPRYD4, AKAP5, VPS37D, RGMB, SNX22, SLFN5, MYCBP2, PCDH8, EEF2K, CPSF7, PRKCI, PSEN1, DMWD, BCAP29, SNAP91, FST, SECISBP2L, PPP1R15B, PTEN, LMBR1, CDH1, SCAF11, RAB14, CDCP1, GRAMD4,
MAPK6, HEG1, JUN, DUT, PSMD3, SEPTIN2, DNAJC6, S100P, DOCK4, ACSL3, MSN, CUL2, B4GALT6, ZNF367, ARL5B, TRPS1, EXOC5, BRD4, WDR26, OPA3, SEC23A, PALS1, PPP1R12B, YWHAQ, JUND,
KDELR1, RASSF8, ACOT7, SLC23A2, SELENOT, BCLAF3, TMX3, MLLT10, PPM1H, NXPH4, NABP1, BKGD, EGFR, GLI2, NTRK2, CTDSP2, PHB2, RELN, NCOA7, CHD6, CD2AP, ELOVL4, DOCK1, ARRDC3, DNMBP,
GNPDA1, TM9SF4, FHIP2A, UBXN2B, SMUG1, CDK17, USPL1, KDR, PANK1, ATG9A, RANBP9, VPS13C, AL135905.2, PRKAR2A, VKORC1L1, SERPINE2, PRKCE, PHLPP1, TRHDE, USP31, CENPQ, SLC38A2, HDGF, E2F5, CYB561,
IFFO2, GNA12, ERGIC2, PPM1K, AQP4, TM2D1, MXD4, CALML4, SMAD2, EHD3, PHC3, PARP2, NCK1, UBE2G1, GLO1, NSUN2, STX16, KLHL28, ARPP21, TOP2A, WDR37, POLR1D, MAL2, MOSPD2, SNX30,
SLC30A10, CDK2, ACADVL, CYP26B1, GLT8D1, ZMYND8, ZNF740, BAK1, YWHAZ, WDR20, TENT4B, ZNF136, AL591806.2, ZNF711, GRIN2D, ABLIM1, PUM1, CEP15, AC068946.2, RAB7A, SORBS1, ATXN10, ZNF503, MMRN1, ELMOD1,
PPFIA1, EIF4B, MTFMT, APOLD1, AC118553.2, TASOR, ARFGEF3, AFG2A, PLEKHA2, TMEM38B, AC132217.2, CDC42SE2, NFIB, SP140, TRMT112, LPP, NXPE3, LGR4, BSG, ANKRD17, ZBTB20, PTP4A1, TGFBR2, ELAVL1, ENHO,
TNKS, GRPEL2, CHM, RBM3, TFAP2C, TMEM255A, KPNA6, CLN6, AP5B1, LFNG, BRD3, RELL1, KCNC2, ELOVL5, CARM1, PREPL, OXSR1, UBR3, PPP2CA, BPNT2, TRIM52, LPIN2, CCDC68, SSU72, C6orf120,
PXK, ARL4A, UCK1, LHFPL6, PPM1B, DCUN1D3, FAM234B, PYGO2, DGKQ, ABHD10, FAM199X, KIF3C, UNKL, KPNA3, PLXNA2, TRA2B, PACS1, WDFY3, TMTC3, BOD1L1, REV1, B3GNT5, TFAP2A, TSPYL4, HSDL1,
CERS6, SCP2, GPRC5A, SKA2, ZNF24, CFAP97, SCAF8, ADGRL2, FAM24B, PAM, G3BP2, U2AF1, OAZ2, HNRNPC, RSPRY1, ARPC1A, PRKACB, SLC25A46, TCEAL4, KLHL24, MAP7D1, RTTN, PGRMC1, SEL1L, COPS3,
MIMS1, KLHL8, ACTA1, GPHN, TGFBR3, HSPD1, FLT1, STARD7, FAF2, BTN2A1, SSR3, MACC1, PDCD4, MTMR12, RBL2, MKRN3, HOOK3, MRPS25, COPS8, RMP64, FOXP1, HMGCS1, GRSF1, MAML1, XPO1,
CTNNA1, MSANTD4, SLC38A9, AC244197.3, SNX10, EIF5, PDE2A, CBL, SFT2D2, KLHL5, CAMSAP2, F11R, SLC30A7, ESRRG, ENAH, BRI3BP, TAF9B, LRRC8A, MAP1LC3B2, MYH10, FRAS1, TDG, MMS22L, NAB1, TM9SF3,
TAF5L, TM4SF1, SDC2, GMFB, VEZT, CD93, ARFGEF2, ERC1, GPR180, MKNK2, PSMD5, SRPX, LMAN2L, CHCHD7, ADAR, CREBZF, TRIM35, SLC25A3, GNS, S1PR2, NBEAL1, NUP98, EIF1B, SYBU, PRKAR1A,
NFIA, HNRNPF, KDM3B, ECHDC1, REEP5, SNAP29, FAM13B, AC012213.5, GFOD1, ADAM19, TPPP, BBS10, SNCB, DNAJA1, PPP2CB, HOXC9, NFKBIA, MTBP, FMC1-LUC7L2, CDCA7, TMEM129, RB1CC1, ZDHHC21, ZKSCAN1, WDR59,
SLC20A1, NOC2L, AFAP1, CCL2, CUL3, ANKRD50, RPL7L1, TSPAN4, ATP6V1A, SHISA5, TRAF6, PDE4DIP, TIMCC, TMEM43, MYT1L, HYCC1, AHNAK, ATG12, ACTMAP, RHEB, DLAT, GREB1L, SLC19A2, CUX1, SCARB2,
ZNF275, ZNF680, PNPLA6, NOLC1, SLC6A15, RHBDL3, ERBIN, TBX5, ZNF181, EXOC7, TOMM70, EZR, CD47, DDX5, UBE2K, HGSNAT, NCEH1, ST3GAL2, DCP2, ZFAND5, YWHAE, ALKBH5, NAA15, SLC29A3, SMAD3,
TSC22D2, RBM38, CDC50A, PCNX1, PLAGL1, SDE2, TRAPPC10, RFX7, SBDS, SRL, PGR, NCOA6, SYS1, ANP32E, COPZ1, LBR, MTMR9, CUL4B, OSGIN2, MAP2K7, CREB5, STOX2, UBXN7, CDC14A, KLHDC10,
SF3B1, SEC63, SDC4, NUDT21, CLDND1, ZNF207, ODC1, SLC36A4, HDIP1, MAP1B, TTBK2, TMEM64, NCAPH2, SLC17A5, PDZD8, HSPA4L, UHRF1, SRP9, CCDC80, ZNF106, KLHL15, ERO1A, ICMT, CEP85L, HNRNPU,
DHX40, STRN, EPHA7, ZNF134, WIPF1, DDX6, LAPTM4B, PHLPP2, HMGXB4, CNPY3, EIF2S2, TPD52, PALM2AKAP2, FAM8A1, ZEB2, SEC22C, CECR2, DCUN1D1, FBXL4, MTX3, SEC23IP, GNA13, SERPINE1, ADAMTS9, CLCN3,
KCNRG, ARID5B, SH3PXD2A, HNRNPAB, PPP6R3, SLC1A2, NMNAT1, RCAN2, ABCA1, INA, ZNF212, PRRC2C, NREP, VDAC3, XPO4, PLXNA3, CEP85, EML4, EI24, OTUD4, BLCAP, CNNM3, LTBP1, FLCN, HMGB1,
RNF11, BCAT1, JRKL, ZNF770, MCAM, ZNF791, KLF9, NCALD, TNFAIP8, ATP8A1, COPRS, YPEL5, ADD3, SUCLA2, TCF12, XRCC5, SCD, SSH2, TBC1D9, ALCAM, PAK2, FAM107B, TULP4, SUDS3, SLC12A2,
ENTPD4, SSR1, MAN1A2, FOXK1, HSP90AB1, HADHB, PPP4R2, PDLIM1, UNC13A, VTA1, PNMA2, TSPAN18, SUZ12, RASA1, PTPRG, TXNIP, ZNF697, ISG20L2, UBE4B, CIAO1, TMF1, CREBRF, MIER3, IGF2, SRP72,
SPRED2, CCNY, CPD, SLC6A9, TRIM13, GRK2, GBE1, TTC28, TPM1, TMPPE, CSNK1E, TOMM22, NUS1, GATA3, DDIT4, MDFIC, CGNL1, SPAG9, TEX261, CYLD, DTWD2, DMAC1, MIEF2, PELI1, BIRC5,
MAST4, FRY, TMEM41B, NHLRC3, RBM22, ADGRE5, FAM91A1, JPH1, UFM1, ZNF302, ZNF566, WARS1, RPSA, DKK3, DDIT4L, ATXN1, MBTD1, LATS2, PDS5B, ATP5MC1, TRAPPC12, HAS2, BICD2, AKIRIN1, XRN1,
ARF3, ACVR2B, AC073508.2, UGT8, NOTCH3, PBX3, ADAM10, TGIF2-RAB5IF, ZCCHC24, TENT5C, HNRNPD, TEAD1, TIMP3, ZNF185, DSC2, FOXC1, NIN, SLC9A6, MIB1, HDAC2, HLTF, ALG13, CD59, HTATSF1, TOMM20,
B3GLCT, PGM2L1, SLC16A3, SH3BP5, CD274, SRM, NECAP2, CCNL2, MORF4L1, RABL6, NR3C1, HPCAL1, PDK4, SLC7A11, ZNF678, NRP1, TM2D3, CAMK1D, LONP2, ACKR3, P2RY1, DENND4B, TMEM170B, NUCKS1, ITGAV,
RAPGEF6, NME1, AC027644.4, GDA, CREB1, CCNT1, PRKCB, ARIH2, MPZL1, SLC4A1AP, MED6, GATA6, MRPS16, ZNF281, ILF3, THUMPD1, CNOT6L, SETD5, HDHD2, HIP1R, B3GNT2, TRIP11, SLC25A13, GLS, PEX13,
SKI, TTC23, BAG5, EGR1, NHLRC2, ELK4, CDC27, PTPRU, XPO7, DCAF4, SMARCD1, AC009879.3, NEXN, E2F3, LYSMD3, PRKD3, TGFBR1, MAP3K7, KCTD20, ITFG1, SIAH1, ABL1, VCAN, TAB2, CPEB2,
OSTM1, C11orf58, RIDA, TTC39C, MRPL28, ENTPD7, DIXDC1, ARCN1, SLC5A3, GSE1, STX6, MCM7, DARS1, MAP4K5, BHLHE40, CBX5, RALGPS2, TGFB2, LARP4, PPP1CB, AHR, ERMP1, MYO9A, KIAA1549L, LRPPRC,
TRAPPC8, RLIM, SP1, BTG2, SLC20A2, SYNDIG1, PGK1, LMO4, HSPA13, CREB3L2, GNG10, DAG1, PLEKHB2, BIN1, SYTL5, GOLT1B, KIF1A, RNF4, E2F4, ZFYVE21, AGPS, CREG2, MEX3A, ZNF445, PURA,
AL096711.2, KIF18B, ITGA6, FAM53C, CBX1, LPAR3, CDCA8, CCDC117, PEA15, MME, LANCL1, EFNA5, TLE5, RESF1, CEP350, RASA2, GIT2, IBA57, HS6ST1, OGT, ATP1B1, SPATA20, PAG1, GNPTG, FBXL5,
SCD5, KRT10, TIAL1, MAP2K4, TPTEP2-CSNK1E, CLASP2, TFAM, DUSP11, CCND1, CCNT2, FKRP, CCDC88A, SIRT1, BCDIN3D, ZC3H12C, ZNF264, YY1, SNRPN, UBE2A, PTBP1, KATNAL1, IFNAR2, RASSF3, OSBPL3, CNR1,
MRPL19, ZNF516, USP11, TNRC6C, ACOX1, AFF4, TAGAP, ZFHX3, SYNCRIP, KLF3, SHISAL1, USP47, CDC42BPB, SUGT1, SHE, GAN, AC068547.1, RFTN1, PLPP3, AGFG1, HECA, QKI, IPO9, MITF, LHFPL2,
TXNDC15, OTUD6B, SQSTM1, HNRNPA3, DUSP7, PAFAH1B2, IGF1R, NUAK1, OXR1, AC106886.5, DCLK1, NRCAM, SDHD, RAB18, CAVIN2, LRATD1, ARHGDIB, ANKFY1, MEGF9, ASAP1, ABCE1, PDE3B, ELMOD2, RTCA, MFN1,
RAP2C, USP32, ATM, TNKS2, ITPRID2, ELAVL2, CCDC6, TADA1, FBXW11, NPTN, DCBLD2, TRAM1, DCUN1D4, ALDH5A1, DLC1, FBXO3, KDELR3, AEBP2, CANX, FUBP3, ABL2, ARMCX2, KCTD10, ATP11C, VPS37A,
SNX18, TTC3, GXYLT1, WNK1, TXNL1, FUBP1, MED1, KIF1C, FBXO7, VAMP3, SYNGR2, CCNG1, TYMS, OSBPL1A, FBRS, H1-0, MAN1C1, SPRED1, TBL1X, NEK6, CDK2AP2, SLC2A13, YOD1, ZCCHC2, SOCS6,
TTLL11, STXBP5, SLC35A5, GABARAPL2, SIPA1L2, EPB41L3, PANK3, BRMS1L, ODR4, PUM2, PTGES3, IFNAR1, TCF7L2, REEP4, MYSM1, RDX, SLC25A44, PCNX4, FUT9, AHCTF1, NFIX, ATRNL1, ENO2, STAG2, TMEM245,
TGIF2, PLEKHB1, LDB3, NFAT5, MAP2, NSD2, CDR2, SVIP, USP53, PCYT1A, PLA2G12A, DESI2, MRPL44, PSME4, ZDHHC5, RPS20, IGF2BP2, FNDC3B, USP33, JOSD1, GPI, SON, ZMAT3, ADARB1, ZYG11B,
ARL6IP1, CPSF6, IGFBP5, RANBP6, USP9X, PRKAB2, PRRT2, POM121C, TMEM109, ZBTB39, RICTOR, EIF2AK2, PDPK1, SERINC3, SHTN1, SEC24A, TATDN2, CBFB, MAP3K20, SFPQ, TOP1, KLHL31, CHSY1, N4BP1, ATP5MG,
NDUFB5, CPSF4, TRIM2, TAF1, SMAD5, NAA50, GLCE, CCSAP, FBXO11, MDM4, ATG16L1, GOLM2, FOXA1, MPDZ, CHD9, GLE1, FNBP1L, PDS5A, DCTN5, STAT5B, MECP2, IDS, TYW3, ABCA5, EDN1,
ENPP5, COX7A2L, CCND2, OTUD3, PATL1, MMP16, TRIM25, LMTK2, TAF8, DNAJB6, B3GALNT1, FMR1, PODXL, CHPT1, TMEM248, MECOM, ASB6, SMARCE1, SH3BP4, MTHFD2, ATP7B, FUS, UPF2, RPRD1A, AGRN,
EPM2AIP1, ZNF217, ZNF148, SPIN4, ELL2, PIAS3, FCRLA, KMT2C, SNRPD1, VMA21, CNBP, KMT2D, SLC38A1, ITGA4, AIRIM, SLC25A12, SLC35C1, ETS1, FMN2, PNRC2, YTHDC1, DDX17, CAMK2G, TPM3, IL1RAP,
PNMA1, RPE, NECAP1, SMIM7, TMT1A, HTR2A, PPTC7, WTAP, MAP4K4, POFUT1, RSRC2, MED13L, CPEB4, TFRC, RFK, CALU, SNAP23, LUC7L2, IPO5, ADRB1, TOGARAM1, SUMO1, DCAF7, FZD3, IRF2BPL,
HPS4, H3-3B, HIPK1, YAF2, BTBD1, ASPH, LYSMD4, RDH10, MICOS10, TPMT, PPP2R5C, AK2, PPP2R5E, CMTM6, SLC16A6, AKAP11, SRSF1, DR1, TNIK, FNIP1, ARHGEF7, AGFG2, MATR3, MAP4, IKZF2,
ZBTB34, ADAM23, SCOC, ABCA10, DPF2, ATP2B3, NOL12, DIPK2A, RAB3GAP1, PAFAH1B1, DSTYK, SLC25A36, PHF2, SEC61A1, ATP6V1B2, SETBP1, VAV3, IL6R, FKBP5, RHOBTB3, CD36, SAMD8, NCOA3, RRBP1, TMEM263,
TMEM192, RNF13, ERRFI1, CTDSPL2, AMMECR1L, INSR, IL13RA1, TNFAIP3, AC107871.1, EZH2, LARP1, MYZAP, UBE3A, CNOT8, GJC1, RAC1, ZMYND11, CDK6, DPAGT1, CAMSAP1, LUC7L3, YTHDF1, PROM2, ATRN, PGRMC2,
CCDC71L, ZNF462, DCTN6, PABPC4, COLGALT1, SEMA6A, SLC26A2, AMD1, SLC35F5, IRS2, STK38L, ATMIN, TET3, SLC30A1, GPM6B, RBM20, CACNA1I, MTF2, RNF145, UBXN4, LMO3, SGTA, NETO2, TBP, LIMCH1,
FSD1L, RPS6KA3, MTSS1, YKT6, TRAM2, YRDC, ADNP2, NLGN4Y, ATP6V0E1, HACD3, UBE2G2, CDV3, CAND1, TCP1, PTPN2, TMEM185B, MDM2, ZNF804A, DUSP3, CDS2, TTR, MSH2, TCF4, NUP50, DPYD,
SACM1L, UBAP1, MARK3, OCRL, ARNT2, LIX1, MAGEA4, SATB1, DAZAP2, PDGFA, TOMM7, AHI1, NT5DC3, BCL9, CAVIN1, ZCCHC3, PAK1, TMEM181, RPS10-NUDT3, GTPBP4, VCPIP1, PIKFYVE, CNEP1R1, CTXN1, FAM168B,
ATP8B1, ANLN, BAHD1, LRRC8B, UBE2Z, STMN1, PEF1, ANKRD52, DEDD, FBXL16, RECK, MN1, DNAJC13, ZMYM3, YWHAG, DPYSL3, NUDT16, ABCB8, PRPSAP1, ATP2B2, C5orf24, BRD1, PEBP1, ATXN7L1, SMARCA2,
SOBP, COL5A2, DUS4L-BCAP29, SCAMP1, MYO5A, U2SURP, CEP170, NIPA1, PCGF5, CDC25B, PNISR, PPP1CC, EEIG1, RIOK3, ACADSB, ONECUT2, ACP1, SENP5, STEAP2, PHTF2, CLCN5, IREB2, MARVELD2, LETM1, METTL2A,
NAP1L1, HOXB8, HIPK3, CLPX, THOC2, APAF1, KDELR2, RAB12, FGFR1, SPCS3, EPHA2, AP2B1, ZDHHC22, MGAT4A, CHURC1, PTGER4, TNFRSF10D, MBNL1, VXN, MAP1LC3B, MZT1, PTPN11, PCOLCE2, RABGEF1, SASS6,
JAZF1, TBR1, TBC1D5, SYT4, SLC25A40, UGGT1, HMGCR, THAP5, MET, SCN9A, RMND5A, AKAP1, FNDC3A, TMEM60, MSL1, KRAS, KDM5A, DDX11, RBM47, USP14, OSBPL8, HS2ST1, CCDC47, DYRK2, SH3BGRL,
TMEM70, HIVEP2, LEMD3, YAP1, TMED9, CRIP2, MAT2A, KALRN, MBNL3, MARVELD1, ZNF521, SLC29A2, TMEM230, SPATS2, NET1, RSRP1, URB1, DOCK10, GRHL2, SURF4, ASB7, GABRA1, DCAF15, ARHGAP42, ALPP,
CSNK2A1, NCOA2, DIO2, FNIP2, GPR27, RAD21, AKTIP, STARD3NL, HCCS, LIFR, MSL2, CPS1, TTF2, DIDO1, VPS26C, RDH11, DENND11, NAP1L3, SEPTIN7, GPX8, MRFAP1L1, FAM169A, SESN2, RABGAP1, MAP9,
DEPTOR, NEMP1, SPRYD3, TOR1A, FBXO28, TNRC6A, PCBP1, PLPP5, HPS5, MARCHF5, PROSER3, SPDL1, FBXL3, METTL2B, RTN4, ADCY9, RBM14, PEAK1, ZBED4, ZBTB18, NKTR, SLC35D1, ATG2B, CEP78, TUBGCP3,
WARS2, PTPRT, GRB2, CRK, GRB10, ITPRIPL2, WDFY1, NDFIP2, VOPP1, RRP15, APBB2, PTCH1, PHF13, TCERG1, AZIN1, CD69, SAPCD2, MBOAT2, PITPNM2, KCTD3, SLC39A10, GATAD2B, POLL, ARMC8, SEC11A,
BTRC, CALD1, WASF1, WAPL, ZC3H4, ROR2, JAG1, VMP1, AP3S1, GABPB1, RNF44, RAD54B, ENSA, SLC1A3, DNAJC8, SUMF2, HELLS, HSP90AA1, PRLR, SGK1, SERTAD2, KCNS1, H3-5, ST8SIA3, NR6A1,
NAMPT, OSTF1, ASH1L, B4GALT5, LONRF2, ARHGEF18, NKAPD1, RERE, PTPN20, RNF38, STXBP1, DHX33, GOSR1, TIMM17A, PPM1L, TRPM7, ARHGAP5, THRB, RAD1, CYRIA, KMT2A, ARK2N, CLTC, TRNT1, MMD,
ARHGAP23, KPNA4, AP3D1, PRKAR2B, SEPTIN8, WDR44, LEPROTL1, COX11, CEMIP, PEG10, DAPK1, POLR2C, SRP14, NUDT3, PRELID3A, TSPAN13, ZBTB24, ZNF200, KIF3A, SPRY4, DHTKD1, ARF4, GPSM2, DEK, GPAM,
STX12, ARPC5, PTGIS, NIPBL, IGF2BP3, SLC7A2, SPOPL, C21orf91, TRUB1, DNAAF5, PRELID3B, SNRK, NONO, AC015813.2, ST13, CAST, PLXND1, CORO1C, NASP, STK38, MARCHF7, SNX27, PBX1, CELSR1, GORASP1,
ZNF592, DPY19L3, MSI2, CLN8, S100PBP, DCK, FYTTD1, POGK, ASXL1, PLXNA1, WASHC4, PKNOX1, KPNA1, TXLNA, SLC16A1, MERTK, NNT, GRIA2, SLC25A17, SMIM13, PPM1A, ATXN7, SLC71A1, RBMX, MCL1,
NIPAL3, RNF169, SMC2, VPS26B, CASQ2, KDM3A, ANO6, TMEM209, SCRN3, ATP6V1G1, ITGB8, TMEM259, CHP1, KLF12, LATS1, TERF2IP, TSC1, PTPRB, SIX4, NUP58, RYBP, CNOT7, NAA60, RNMT, TICRR,
NR4A2, XPOT, LAMP2, SEPTIN9, MED7, PAPOLG, CADM2, CAMK2D
